Organism: Sus scrofa
Source: Gene Ontology annotations
Aspect: cellular component
Evidence codes: IBA biological aspect of ancestor; IEA electronic annotation

Genes annotated directly (5):
- MCU (mitochondrial calcium uniporter): part of, IBA; IEA
- MCUB (mitochondrial calcium uniporter dominant negative subunit beta): part of, IBA; IEA
- MICU2 (mitochondrial calcium uptake 2): part of, IBA; IEA
- MICU3 (mitochondrial calcium uptake family member 3): part of, IBA
- SMDT1 (single-pass membrane protein with aspartate rich tail 1): part of, IEA; IBA

GO term: uniplex complex
A calcium channel complex in the mitochondrial inner membrane capable of highly-selective calcium channel activity. Its components include the EF-hand-containing proteins mitochondrial calcium uptake 1 (MICU1) and MICU2, the pore-forming subunit mitochondrial calcium uniporter (MCU) and its paralog MCUb, and the MCU regulator EMRE.
Identifier: GO:1990246
Synonyms: mitochondrial uniporter complex; mitochondrial uniporter holocomplex
Parent terms: is a calcium channel complex; is a inner mitochondrial membrane protein complex
